Gene set: SULFAPHENAZOLE
Species: Homo sapiens
Database: Harmonizome dataset DGIdb Drug Targets 2026
Description: A sulfonamide that is sulfanilamide in which the sulfonamide nitrogen is substituted by a 1-phenyl-1H-pyrazol-5-yl group. It is a selective inhibitor of cytochrome P450 (CYP) 2C9 isozyme, and antibacterial agent. (Chemical Entities of Biological Interest Ontology, CHEBI_77780)
Link: https://dgidb.org/results?searchType=drug&searchTerms=SULFAPHENAZOLE
Set type: drug
Association: protein-drug associations by data aggregation and curation
Measurement: association by data aggregation

Genes (7):
NFKB1, CYP2C9, CYP2C19, CYP1A2, CYP2D6, HSD17B10, CYP3A4
